Organism: Homo sapiens
Source: miEAA, miRPathDB GO Molecular function mature

microRNAs (2):
hsa-miR-152-3p, hsa-miR-205-5p

microRNA set: UDP-galactosyltransferase activity
